KRTAP12-1 (Homo sapiens): relations recorded in curated interaction databases

KRTAP12-1 interacts with CATSPER1 (IntAct/BioGRID) [PMID 32296183]; CHRD (IntAct/BioGRID) [PMID 32296183]; CYSRT1 (IntAct/BioGRID) [PMID 32296183]; DHRS1 (IntAct/BioGRID) [PMID 32296183]; ENKD1 (IntAct/BioGRID) [PMID 32296183]; FHL3 (IntAct/BioGRID) [PMID 25416956, 32296183]; GATA3 (IntAct/BioGRID) [PMID 32296183]; GPRIN2 (BioGRID) [PMID 25416956, 32296183]; GRN (IntAct/BioGRID) [PMID 32296183]; HOXA1 (IntAct/BioGRID) [PMID 25416956, 32296183]; HOXC8 (IntAct/BioGRID) [PMID 32296183]; KRTAP1-1 (IntAct/BioGRID) [PMID 32296183]; KRTAP1-3 (IntAct/BioGRID) [PMID 32296183]; KRTAP10-1 (BioGRID) [PMID 25416956]; KRTAP10-3 (BioGRID) [PMID 25416956]; KRTAP10-5 (IntAct/BioGRID) [PMID 25416956]; KRTAP10-7 (IntAct/BioGRID) [PMID 25416956, 32296183]; KRTAP10-8 (IntAct/BioGRID) [PMID 25416956, 32296183]; KRTAP10-9 (IntAct/BioGRID) [PMID 25416956, 32296183]; KRTAP11-1 (IntAct/BioGRID) [PMID 32296183]; KRTAP12-2 (IntAct/BioGRID) [PMID 32296183]; KRTAP12-3 (IntAct/BioGRID) [PMID 32296183]; KRTAP15-1 (IntAct/BioGRID) [PMID 32296183]; KRTAP26-1 (IntAct/BioGRID) [PMID 32296183]; KRTAP3-2 (IntAct/BioGRID) [PMID 32296183].
KRTAP12-1 interacts with KRTAP4-4 (IntAct/BioGRID) [PMID 32296183]; KRTAP4-5 (IntAct/BioGRID) [PMID 32296183]; KRTAP5-6 (IntAct/BioGRID) [PMID 32296183]; KRTAP5-9 (IntAct/BioGRID) [PMID 25416956, 32296183]; KRTAP6-1 (IntAct/BioGRID) [PMID 32296183]; KRTAP6-2 (IntAct/BioGRID) [PMID 32296183]; KRTAP9-2 (IntAct/BioGRID) [PMID 32296183]; KRTAP9-3 (IntAct/BioGRID) [PMID 32296183]; LCE1A (IntAct/BioGRID) [PMID 32296183]; LCE1B (IntAct/BioGRID) [PMID 32296183]; LCE1C (IntAct/BioGRID) [PMID 32296183]; LCE1E (IntAct/BioGRID) [PMID 32296183]; LCE1F (IntAct/BioGRID) [PMID 32296183]; LCE2A (IntAct/BioGRID) [PMID 32296183]; LCE2B (IntAct/BioGRID) [PMID 32296183]; LCE2C (IntAct/BioGRID) [PMID 32296183]; MEOX2 (IntAct/BioGRID) [PMID 25416956, 31515488, 32296183]; MGAT5B (BioGRID) [PMID 32296183]; NBPF19 (BioGRID) [PMID 32296183]; NEU4 (IntAct/BioGRID) [PMID 32296183]; NOTCH2NLA (BioGRID) [PMID 32296183]; NOTCH2NLC (IntAct) [PMID 32296183]; OTX1 (IntAct/BioGRID) [PMID 32296183]; PDIA2 (IntAct/BioGRID) [PMID 32296183]; PDIA4 (IntAct/BioGRID) [PMID 32296183].
KRTAP12-1 interacts with PEF1 (IntAct/BioGRID) [PMID 32296183]; POU2AF1 (IntAct/BioGRID) [PMID 32296183]; POU4F2 (IntAct/BioGRID) [PMID 32296183]; PRR35 (IntAct/BioGRID) [PMID 32296183]; RBPMS (IntAct/BioGRID) [PMID 32296183]; SMCP (IntAct/BioGRID) [PMID 32296183]; TOX (IntAct/BioGRID) [PMID 32296183]; TRIP13 (IntAct/BioGRID) [PMID 25416956, 32296183]; UBQLN2 (IntAct/BioGRID) [PMID 32296183]; VGLL3 (IntAct/BioGRID) [PMID 32296183]; ZIC1 (IntAct/BioGRID) [PMID 32296183].